GO term: antigen processing and presentation of peptide antigen
Species: Homo sapiens
Database: Gene Ontology annotations
Description: The process in which an antigen-presenting cell expresses peptide antigen in association with an MHC protein complex on its cell surface, including proteolysis and transport steps for the peptide antigen both prior to and following assembly with the MHC protein complex. The peptide antigen is typically, but not always, processed from an endogenous or exogenous protein.
Identifier: GO:0048002
Synonyms: antigen presentation, peptide antigen; peptide antigen processing and presentation
Parent terms: is a antigen processing and presentation
Child terms with annotated genes: antigen processing and presentation of peptide antigen via MHC class Ib (16); antigen processing and presentation of peptide antigen via MHC class I (33); antigen processing and presentation of exogenous peptide antigen (39); antigen processing and presentation of endogenous peptide antigen (23); antigen processing and presentation of peptide antigen via MHC class II (30); peptide antigen assembly with MHC protein complex (21); peptide antigen transport (3); peptide antigen stabilization (1)
Aspect: biological process
Evidence codes: IDA direct assay; ISS sequence or structural similarity

Genes annotated directly (3):
- CTSS (cathepsin S): involved in, IDA PMID:8612130
- CTSL (cathepsin L): involved in, ISS
- SLC11A1 (solute carrier family 11 member 1): involved in, ISS

Further genes annotated to more specific terms (61):
AP3B1, ULBP2, FCGR2B, HLA-DOB, HLA-DOA, IFI30, HLA-DQB2, MPEG1, ULBP3, TAPBPL, TAP2, MFSD6, MARCHF1, RAET1E, ERAP1, HLA-DQA2, PDIA3, HLA-DPB1, HLA-F, CALR, HLA-DMA, RAET1G, HLA-G, CD209, TAPBP,
HLA-DPA1, PIKFYVE, HLA-DQA1, ULBP1, HLA-H, B2M, LNPEP, ERAP2, CTSD, HLA-DRB1, HLA-DRB3, CTSE, HLA-DQB1, HLA-A, HLA-DMB, IDE, CTSF, AZGP1, HLA-DRB4, HLA-DRA, CTSV, HLA-E, HLA-B, HLA-DRB5, CLEC4M,
LGMN, HLA-C, MARCHF8, PSMB10, DNM2, TAP1, IKBKB, ACE, RAET1L, SAR1B, CLEC4A
